decreased rate of mitotic DNA replication elongation at highly transcribed RNA polymerase II genes
Schizosaccharomyces pombe, PomBase single-locus phenotype annotations

A cellular process phenotype observed in the vegetative growth phase of the life cycle in which the rate, or speed, of DNA strand elongation involved in mitotic nuclear DNA replication is decreased in regions where RNA polymerase II actively transcribes genes.

Identifier: FYPO:0003925
Synonyms: decreased rate of DNA strand elongation at highly transcribed RNA polymerase II genes involved in mitotic DNA replication; decreased rate of DNA strand elongation at highly transcribed RNA polymerase II genes involved in nuclear cell cycle DNA replication; decreased rate of mitotic DNA replication elongation at highly transcribed RNA polymerase II genes during vegetative growth; reduced rate of mitotic DNA replication elongation at highly transcribed RNA polymerase II genes
Parent terms: is a decreased rate of mitotic DNA replication elongation
Child terms with annotated genes: increased replication fork pausing at highly transcribed RNA polymerase II genes (1)

Genes whose perturbation gives this phenotype (1):
- pfh1 (DNA repair and recombination protein): pfh1+ (wild_type, Knockdown, gel electrophoresis) PMID:22426534
